Organism: Rattus norvegicus
Source: Gene Ontology annotations
Aspect: molecular function
Evidence codes: IEA electronic annotation; ISO sequence orthology; ISS sequence or structural similarity

Genes annotated directly (2):
- Sirt1 (sirtuin 1): enables, ISS; IEA; ISO
- Sirt3 (sirtuin 3): enables, IEA; ISO

GO term: NAD-dependent protein lysine delactylase activity
Catalysis of the reaction: H2O + N6-lactoyl-L-lysyl-[protein] + NAD = L-lysyl-[protein] + nicotinamide +2''-O-lactoyl-ADP-D-ribose, transfering a lactoyl group attached to a lysine residue in a protein to NAD.
Identifier: GO:0141208
Parent terms: is a NAD-dependent protein lysine deacetylase activity
